# Noonan syndrome with multiple lentigines

Organism: Caenorhabditis elegans
Source: Alliance of Genome Resources disease annotations
Evidence codes: IEA electronic annotation

A RASopathy that is characterized by autosomal dominant inheritance of brown skin spots called lentigines that are similar to freckles, heart defects, widely spaced eyes a sunken chest or protruding chest and short stature.

Associated genes (2):
- let-60 (Ras protein let-60): implicated via orthology, IEA based on KRAS (Hsa)
- ptp-2 (Tyrosine-protein phosphatase non-receptor type ptp-2): implicated via orthology, IEA based on PTPN11 (Hsa), Ptpn11 (Mmu)

Further genes annotated to more specific terms (1):
- lin-45 (Raf homolog serine/threonine-protein kinase)

Identifier: DOID:14291
Synonyms: Capute-Rimoin-Konigsmark-Esterly-Richardson syndrome; Cardiocutaneous syndrome; cardio cutaneous syndrome; cardio-cutaneous syndromes; Cardiomyopathic Lentiginoses; Cardiomyopathic Lentiginosis
Parent terms: is a autosomal dominant disease; is a RASopathy; is a congenital heart disease; is a syndrome; is a pulmonary valve stenosis; is a Lentigo; is a Multiple Abnormalities; is a Craniofacial Abnormalities
Child terms with annotated genes: Noonan syndrome with multiple lentigines 1 (1); Noonan syndrome with multiple lentigines 2 (1); Noonan syndrome with multiple lentigines 3 (1)
